Organism: Homo sapiens
Source: Harmonizome dataset HPA Tissue Protein Expression Profiles
Set type: tissue
Association: protein-tissue associations by differential expression of protein across tissues
Measurement: protein expression by immunohistochemistry

High expression (2291):
MEIS1 UBALD2 UBC AHSA1 DCDC2 SERGEF NUBP1 CLGN POLR1G GRAMD2B ADRB2 WT1 ZFP92 SHARPIN RILPL2 GPR149 LOC102724038 CCDC6 STON1 STON1-GTF2A1L LDLRAD3 TRIM13 TJAP1 GPNMB TMEM121
CFAP300 NUBPL SPAG17 KCNJ4 ATP6V1B2 FADS6 DNAH1 SLC44A3 ABHD5 ADPRH NIT1 KIAA1143 ASRGL1 ESYT1 WDR11 SZT2 CCDC86 HYPK LOC399716 LOC151174 MAPRE1 HLCS GSR DPYSL3 RPL3
NDUFAF5 GNPNAT1 ARNT PGP ADCY5 TCTN2 ANKZF1 DYNLRB1 RUVBL1 DIS3L WDR54 FHAD1 SLC9A7 TMED5 SH3PXD2B SOCS3 SNAPC5 LRRN1 LRRC34 TMED7 REM1 TEKT1 HEPN1 EPS8L1 LINC01600
ALX1 TSPYL2 ACTL6B ATOSB UBE2I LRRC25 SEMA7A DRC5 TMEM132E-DT PTGES3 STAT6 PTGS1 UBE2Z TRIM21 TMEM138 ZFY PAX3 INHBE MAGEB5 SPMIP9 LRRC45 TNFRSF10C MSANTD4 ARID5A LZTFL1
BTBD9 PITPNM1 RPLP1 DESI1 SLC10A2 SAXO2 CNOT6L AK7 TRANK1 GPR62 POP7 MANSC4 EEA1 BRAF UBXN11 TNFRSF12A PTPN20 ISYNA1 CTSS CABCOCO1 CACNA1G GRXCR1 IFT25 CENPL ELOF1
ZNF586 MRPL27 GNG12 POSTN ENKUR JPT2 JAM3 BRD8 ADGRF2P PDE8A YY1AP1 GON4L CYB5D1 CETN2 HFE ALDH3B1 CD47 ANKLE2 COX8A DNAL4 SDHAF3 SLCO4A1 WWOX ARID4B OVGP1
TNFAIP2 C4orf17 TPPP2 RINT1 CIMIP5 DIAPH2 PRMT1 S100A13 RAB26 DNAJA1 MRPL14 MBD3L1 VSX2 HEPACAM2 UBA7 STYXL1 CERS6 HIP1 CLTA ZBTB8B ANKRD13B SPINK8 TMEM171 PBX3 FLOT1
SASH1 MYH10 FAM110D ANGPTL5 KCNE3 LENG1 KATNA1 ARMC3 SLC30A6 SMO NFKB1 CFAP184 ACSS2 FKBP1B LOC101929368 PTK2B PTPRB MAP6D1 TNN SYVN1 SPATA33 C6 CDKN1B C10orf55 LRRC24
SPART IRAK1BP1 VWA3B PCGF5 RPL13A NME4 ZDHHC9 MIMS2 TARS1 LINS1 MYL10 TFB1M DRC3 PODXL ENTR1 RFX6 ANKRD42 DNAH12 RHOU VDAC3 MAPRE3 ZBED3 STRA13 LRRN4 COX19
HAUS7 IFNGR2 TUBB2B CFAP70 DYNLT2 OSBPL2 CFAP276 AK1 HTT TMEM89 CNDP2 ZNF501 TBC1D30 SCN3B RPL7 RRAD KRT10-AS1 TCHP LOC101927481 MFSD8 RNF148 TUBB4A PHTF1 FAM24A FAM24B
CFAP52 ICE1 ABCD4 ATF3 PCDH19 TUBB6 TUBB3 MSLN ARL6 CD99L2 WHR1 CAPS PAX2 PRKCI ANKRD65 CFAP74 SGSM1 FLOT2 PCDHB6 CETN1 MS4A8 KCNA2 ACTL8 CES3 PKP2
DNAI7 KCNK3 TMEM237 GSTO2 RNASE10 TMEM231 C5AR2 MBIP HSBP1 RSPH9 TJP3 LINC00923 SPATA7 DYNLT4 CFAP100 HCRTR2 PELI1 PELI2 DYDC1 UBL4A ACR HINT1 TXNRD2 SPEF2 CCDC39
INAFM1 CROCC RB1CC1 ZBTB17 SHC2 TBX10 TUBA3C TUBA3E TUBA3D IL17B B4GALT7 CHRNA3 MBNL3 PPHLN1 KCNG2 RFX2 GINS1 IFT70A LIAT1 TCTN3 NEFH RSRC1 ROPN1L SPOPL SAC3D1
PGLYRP4 WNT4 SULT1C4 LCMT1 PIGS DYNC2LI1 PLEKHA2 ZIM3 PHYHIPL EME2 SASH3 CD74 DNAH5 DBX2 SNTN BBS10 RPGRIP1 SNX2 DENND2C SNRNP200 GRIN1 RFX3 CFAP57 TCEAL9 HYCC1
PSPH CNBD1 WDR47 ZBBX RUBCN LRRC23 DYDC2 C1orf87 ZNRF1 DIDO1 CYP4B1 SUMF1 ING5 DNTT CFAP45 TIPARP COX8C LDLRAP1 SLC4A2 NUDT6 RCN1 ATP6AP1L IL10 ZNF770 CENPF
MMS19 EPB41L2 UBFD1 TPPP3 NEK6 MYMK LTB4R2 NICOL1 RSPH1 COL11A1 ASB6 LANCL1 C7orf57 IFT56 BUD31 PGR RSPH3 LONP2 ARHGAP39 CFAP157 AGBL4 CCND1 ATP2B4 DNAI1 DNAI2
IFT70B CSGALNACT2 STING1 SLC34A2 MTRF1L GPR45 UNC13A ADCK2 TMEM116 ITM2B FOXJ1 CFAP53 PGK1 CAPSL ULK2 HMGN3 ZNF736 SPATS1 DICER1 ISM1 TAMM41 TSPAN12 OVOL2 SPAG6 CCDC28A
CEP97 USP1 BATF2 CYTH2 PLK5 RABL2B ESR1 AGTRAP PACSIN2 KIF3B SLC39A10 MUC16 CCDC25 MVB12A TLN1 SMCO1 MIA GPRC5C EFCAB7 RABL2A FAXDC2 TXK NME5 CRISP3 IPCEF1
CXorf38 APOL2 HPS1 MED16 TSPAN1 PCDHGB3 LOC101060835 C19orf33 B9D2 SDAD1 CCDC181 RSPH4A RUFY1 CCDC180 HYAL1 IFI27L2 SAXO4 PPP6R1 MYCBPAP TPI1 PLPPR3 TPM4 ARFGAP1 ZCCHC10 CEACAM16
RIPPLY3 DPCD CPNE6 TRIM46 DNAH9 CADM2 MICAL3 TM7SF3 NID1 NF1 SLC44A4 AGPAT4 PKM ARHGAP10 ZBED2 NUDC HIBCH BCAM TEX12 HBQ1 CIMIP2B MROH8 MSX2 RBKS ALG2
HTRA4 R3HCC1 SPEM2 C16orf89 DNALI1 EFCC1 ZNF239 MED24 IL4I1 RIBC2 NODAL ZC2HC1B ABLIM3 NOTCH3 SGF29 TEKT3 DHX15 TSN TSG101 NEK1 ST13 MAGEB4 PRRT4 MYOC RGMA
ERAP1 NPY5R HNMT VWC2 CRYBG2 LINC01164 KCNAB2 PHC1 NCS1 TRIAP1 TRIO USP17L21 USP17L22 USP17L20 USP17L2 USP17L5 USP17L24 USP17L19 USP17L17 USP17L15 USP17L13 USP17L12 USP17L11 USP17L10 USP17L18
BCO1 IFT54 ZNF835 RERGL KIAA0319L LINC02914 XBP1 CPXM2 SUGT1 ZNF485 KIF21A CDH5 ANO3 SYNJ2 HOOK2 PPP1R17 PPAN SPIB ATP6V0B RASA1 ZNF644 ODF2 CCDC198 TMF1 PABIR2
EMC1 SLC25A11 CCDC142 POFUT1 DYNC2I2 LOC401589 WDR35 MAP3K7CL LGALS9 TRIM47 PADI2 SOCS1 RNF103 CHD3 CFAP97D1 NLRP12 CRCP TEP1 NOLC1 HYAL4 EVI2A FDXR SLC23A1 PKD2 LOC728763
RBP1 ACOT9 KIAA1549L CIRSR SLC9A6 THBS4 BSPH1 AHCY ACSBG2 SYNDIG1L CDK17 XKR7 CARMIL1 LOC101060817 EIF4EBP3 NASP CRIP2 SHE NR1D1 CLXN FMR1 PPOX RIT1 KLKB1 GLB1L
BTN1A1 RIMS1 COL9A3 CNPY3 NUP62CL DNAH7 GIN1 CRIPT NLE1 LRRK1 CRKL LINC01553 STOML3 MTIF2 BNIP3 SLC24A1 CDC23 RBM41 ANXA4 TM4SF1 ERICH3 CLIC4 RPL17 RNF139 MAGEB16
GTF3A DNAJB13 ZNF285 CCDC43 FILIP1L TBC1D22A ZNF576 RAG2 BIVM-ERCC5 TUBB4B MCFD2 HSP90AA1 DAW1 SRF SPAG8 PDC LZTS2 RPS6KA5 C5orf22 RPL22L1 TBC1D20 ERCC5 PLAUR SLC46A2 TPRG1
FXYD1 SRD5A1 NAF1 ERICH5 MBTD1 FAM9A WWTR1 DFFB AFG2A CFAP69 GRIPAP1 MMP10 EDA2R CAT TOP3A KNDC1 SGPP1 OSGEPL1 MIB1 RNASE2 ESM1 EIF4ENIF1 TESMIN PLPPR2 GPR155
ZNF121 GAPVD1 CIITA FAM107A HPCAL1 NCALD CDC14B IGFBP7 LY6G6C LOC100129940 SKA1 NOTCH1 DEFB107A EDIL3 ZNF397 METTL21A SHOC1 YIF1A NECAP1 GFI1 PRTG SGK1 LXN EIF4E3 PARK7
SLC28A3 LGALS9B TRIM31 KRTAP22-2 COG4 AAMDC ZNF620 AGR3 ARHGEF6 TNFSF10 ZC3H6 RTN4IP1 KIF20B ADGRL3 MST1 SLC19A3 DNAH6 EMC6 ZC3H12B SETD4 MSS51 TACR2 MED31 GORASP1 AKAP19
LARS1 ZNF512B ACE LMNB2 SLC27A6 ASTN2 ARL2 ANKRD33 ANXA13 MBLAC2 SERPINA1 EMX2 ZFP2 SLC7A3 C6orf163 TMEM117 TAS1R3 RWDD3 SLC18A2 CLDN1 KIF6 SPC25 SOX6 HTR5A ADAMTSL1
CYP46A1 SLC34A1 TRPM5 SLC9A5 IQCK RIIAD1 MCTS1 FOXO3 RSRP1 WDR62 LOC102724876 CFAP96 NOTO CPSF3 DLK2 SUSD1 MAP4K5 TRAF4 CHRM1 CDH2 ADGB DCTN4 RPL28 PPP5C ZNF165
ANKFY1 SPAG1 OR4K15 PDILT MRPL32 DDRGK1 SNAPC4 MRFAP1 TUB NOS1AP MOXD1 ADAMTS5 OSBPL11 RPIA COPS6 ZBTB41 NF2 CFAP73 SLC25A37 IZUMO2 PMS1 ALDH5A1 RAPGEFL1 IGBP1 ZNF280C
PUS3 PMFBP1 KLHL11 MUC1 TMEM119 SECTM1 RUNDC1 ZNF287 IRAK4 GYG2 ZDHHC6 ZNF217 SCRIB IL7R KCTD6 LIPH TEX14 WIPF3 NABP2 SRGAP3 NIT2 IFT43 H4C3 H4C12 H4C8
MFSD6 DCAF8L1 ZNF740 C2CD4C CHLSN PRMT5 IER3 MAP9 GALM TNFRSF9 PDCD5 PROSER3 SNU13 PXN BTBD10 NAPEPLD HS2ST1 SPATA18 BNIP1 WDR89 PYGO2 IMMP1LP2 DHX40 PLRG1 KDM5A
SLC46A3 ARMH1 ANXA10 NUCB2 SPMIP6 DNAJB6 FRMD4B AARSD1 P4HA2 TRAPPC8 C14orf39 CHRNA1 ASH2L SNX17 OSBPL3 ACAP1 LPA CADM1 BANF2 FILIP1 ANKFN1 TPD52L2 HOXA1 MED26 FSD1L
SHLD1 CDNF UNKL RPAIN NAP1L5 CCDC38 BBIP1 AKAP9 CUL9 REST CALHM2 IL20RA SLX9 FOXF1 GNL3 ARMCX6 PSEN1 PLCG1 ERLIN2 ARHGEF38 CCDC82 ARSK PDIK1L PCDHA4 CEP20
EDDM3B PRRC2C RTL8B RTL8A RTL8C EXTL1 LMNTD2 IRF9 ZMYM2 CCDC182 EDRF1 SPTLC3 RNF4 TMEM248 PSD2 PPP1R21 MAD1L1 ADGRL1 SLC68A1 TPH2 MLF1 HLA-DPB1 CEP290 LOC102725513 CHRD
OLFML3 ANKRD35 FAM131B SPEG CDKL4 EPCIP SPA17 MDFI SPEF1 GFOD2 RUNDC3B CA11 ARHGAP26 BSPRY RPS16 AHCYL1 ANXA2 LOC102724536 TBKBP1 TMC4 RNASE3 UQCC6 ATF5 SLC37A3 CDC42SE1
HACD1 KCTD10 MYO18B NALCN CRAMP1 PLAAT3 PLAAT2 JKAMP PKIA AMMECR1 SRRM4 PLET1 LOC102723475 PGF HPS5 RASGEF1A TNK2 NPC2 GLOD5 RETREG2 WDR77 PRDX3 TTBK2 CASP16P KCTD19
TPP2 SNX9 RBM20 AIFM1 ABCA3 CEACAM19 GALNT13 ACKR2 COA4 SHROOM3 REC8 FIBCD1 C19orf81 OPLAH SPSB3 APOBEC3G PPIL6 SLITRK1 ZNF132 HIPK1 RNF126 SNAI2 GRIN2A CNR1 DMAP1
TMEM47 LRRC3B CLMP BCDIN3D BTBD3 SAMD12 WFDC8 AAR2 ASMTL CDC42EP1 OR10X1 COL19A1 IFNA21 IFNA6 IFNA8 IFNA2 IFNA1 IFNA7 IFNA5 IFNA4 IFNA13 IFNA10 IFNA16 IFNA14 JUP
TTC38 TMEM229A PKP3 UBE2D4 UBE2D2 UBE2D3 UBE2D1 DHX34 CHMP2A CCDC149 C10orf71 TBC1D1 MGRN1 CAPS2 TMED8 TAMALIN ZNF496 IL40 SIM1 IL25 ABCC3 RPL19 GPR158 PLXNB1 CD3D
IFITM3 IFITM2 NHP2 NR2C2 ZDHHC18 ZDHHC7 IFT46 STT3B MRGPRE VPS9D1 RSPH10B GMPPB IFT140 PSMB1 DNAAF11 SLC7A6OS OR10G3 METTL26 PLSCR5 CCDC15 UFD1 SYNE2 SMCO4 ARL13B CTU1
FHIP2A GOLGA6L2 DCTN2 CALB2 LOC101928881 HSPD1 DYNC1I2 ZNF184 ZKSCAN1 ELF2 FBXO8 PHKA1 CRACR2B AKAP14 PMVK OR51Q1 NHERF1 GATA2 FAM120C C22orf23 RGCC CTPS2 BMX EBPL GET3
TIMELESS NOSTRIN WASL CFAP210 CCDC121 PDS5B PDE3A CMSS1 CORO2B ITPK1 LOC100652824 DNAJC18 GPBAR1 YWHAQ TSC22D4 TP53I3 RAC1 ACP6 NUDT7 PLA2G12B LINC02089 SLC25A36 STK24 LOC101929926 C6orf132
NOL4L CHID1 ARSA SH3GLB2 MYOG FAM161A GPBP1 GRK4 GPR83 CCDC144NL CFAP141 ARMH4 PGM2 CSNK1G2 SAMD15 HLA-DRB5 EPRS1 CIMAP1A FAAP100 MAB21L4 DHRS7B AGO4 SNUPN FAM170B GNAI2
NAALAD2 GRIK1 MRO MYO5A ZNF780A ZNF780B ZNF691 SRSF7 DZIP1L CAPN6 SUDS3 FMO1 TRMT1L TSLIG3B ODAD1 KRTAP24-1 ZNFX1 DCAF12L1 ANKRD24 LTB TUBA1A VPREB1 KCNAB1 FAM222B SELENOH
NHERF2 CTTN GPAT2 LEKR1 STARD8 PBX1 MARCHF4 BTG1 SLC27A4 RNF121 MYO3A PCDHA5 CBX8 PPME1 PCBD1 YBX1 NPEPPS RAB3IP KRT9 CASP8 CAMK2A TAF8 COMMD3 CHRDL1 KCND1
PKD2L2 EML2 LY9 CNTN2 FBXO45 ASS1 VAMP7 APRT IL36RN NEU1 CFDP1 BLTP3B OR51M1 STAP1 B9D1 PLXDC2 GATD1 PSKH1 ZC3H15 OSBP KRT7 FMC1-LUC7L2 EXOC7 NUDT12 PDE9A
PRKCSH DDX51 MLST8 CPM PKDCC RCC1 BUB3 ALPP VTCN1 ASB2 TSPAN6 CCT4 RNF215 PTCH2 EFHC1 INPPL1 SRD5A3 SYNE1 EXOC2 CEP350 PRXL2B BAMBI PRKAR2B GEMIN5 PXDN
GHDC FEM1C AMZ2 PFKL MIR4640 CCDC124 DNAJB7 SIM2 DCAF12L2 AJUBA ARK2C NOP56 DNAJC17 RGS16 CAPN2 COX4I2 KCNQ3 LOC100509620 FNDC9 CLIC6 RASSF4 GARIN1B LNPEP REPS1 NDUFAF2
RP2 SEPTIN9 LCA5 KYAT3 RFX8 POLR3K FCRL5 CFAP77 MTURN FTSJ3 ARHGAP5 TTC12 MIR4321 DHFR DZIP3 GZMA LDLRAD1 TIFA SPATA6 UACA CCDC150 ANXA1 TEKT4 PLLP TNFAIP8
MYCBP2 CKAP2L CSF3 KRTAP8-1 CCAR2 FSAF1 PPP1R1B LTA4H RAD54L LUM IFNLR1 ANKS1A RPL10A AKR1D1 PHLPP2 MAPK1IP1L PLGRKT LIPT1 PEX26 AHNAK2 CNTNAP1 AMER2 RNF150 TTC17 PHLDB3
ROCK1 SLC35B4 FAM229A TEKT2 CCDC92 RERG CRTAP RPL41 FAM216A RPL35 PPM1E SLAIN2 PDLIM1 IZUMO3 PABPC5 CTNNA1 TMCO6 IMMP1L MELTF FAM20A H2AP PAFAH1B3 EML1 NOA1 VPS33B
MAGEB17 DCHS1 MPHOSPH8 RAD21L1 ADAMTS12 CACNA1B PCP4 HGSNAT SLC4A8 FETUB HCFC2 MIF LMCD1 YOD1 C3orf80 ALG13 LRRN2 CTAGE1 MRGPRG ALCAM ARPC1A KIF3A H2AX VIM NUDT14
ZNF12 NEURL1B EXOSC3 SFT2D2 PLEKHA4 CUL1 TMEM200B SLCO4C1 SLC25A12 SMARCA5 RNF113A COG1 LINC02868 ANO1 NDUFA8 TBCD ANKRD45 CNIH1 BSCL2 DNASE2 TRAM2 MNMIP1 CHSY3 PDZRN4 LRIG1
CYTIP MXRA5 PSMD5 CD226 CHRM3 PRSS40A RGS19 EIF6 ARHGAP18 EIF4EBP2 EMP2 SPARCL1 DNAH8 LINC01561 SYK MTFR1L ACOXL LHFPL4 MCAT INTS6 MORN3 PLAAT5 GIT1 C6orf15 GATAD2B
ZFP90 CIP2A ZNF7 PIDD1 SMLR1 RPS20 POFUT2 SENP8 ZNF579 ZNF454 SLC39A14 ENAH RASA2 PUSL1 TMEM151B ATG16L2 PLCXD2 ZBTB45 MAT2A PDAP1 SUPT4H1 RHBDD1 RINL WDR27 DRC4
IFFO2 GPR88 PHF12 DAAM1 CCDC28B ATRIP LINC02907 MRPL49 LDHAL6A ERC1 VAC14 HOXB7 E2F4 CEP170B MAP3K7 CTSV HSPA2 ECSIT BLTP3A EPB41L3 GLT8D1 CDHR1 PNLDC1 OLR1 DSCAML1
DHFR2 KCNH3 RIPOR2 DYNC1I1 PIK3CA ZNF510 ZNF200 MMP14 GPR135 IL27 PGGT1B PLK1 ZNF318 TRNAU1AP RGS22 HMX2 LOC102723788 TRABD2A TRABD2B NOMO3 CAPN8 MKS1 LOC100506403 CNOT12 MATCAP1
ZNF596 EDEM2 PCBD2 LAMA1 EPCAM JAML C11orf96 ARAP3 PXMP4 SORCS1 ANKRD34B AHSA2P UBA1 USP54 NTPCR ARLN NIM1K CANT1 MEIS3 MCRIP1 HSPBP1 SEPTIN10 ANKHD1-EIF4EBP3 ANKHD1 PPP2R2B
FHIP2B ESRP2 KIF2A ICA1L FAM153A FAM153B ARHGEF37 AMN B4GALT2 TCEA1 RAB41 THAP2 KLC4 FES SDHAF4 TIMM17B LRGUK BDH1 STRAP TUBA1B TESK2 LOC102724054 IQCF5 RPL12 STAMBP
AGR2 TMEM123 ADTRP UBXN6 STK33 PLXNB2 CCNT1 RPL4 TXN TTC21A WNT10A RGS4 LDHD NEDD4L PPL SRR IL17RC DMRTC2 NIBAN1 SLC5A12 ZNF341 STIM2 PPP2R5B ARHGEF28 ZNF627
DRC7 EPS15L1 GDF6 ATP5F1B ZNF649 TRPV2 ABCG8 GCM1 TOR1A SETD9 SMAD9 RNF111 EDEM1 COMMD10 RIGI ISG20L2 TLR3 NUP133 SLC8A3 MFNG THEMIS FRMD1 SLC9B2 COX11 BCL7A
ZNF282 CAND1.11 ZNF84 FIP1L1 BPIFB6 NCAN DAPL1 ALK SLC13A1 STXBP5 GPR132 UNC5CL AMDHD1 TADA2B GREB1 RNF20 CRIP3 AJAP1 PPA1 TPRN NT5M SPAG16 VMA22 PRPF6 RBM23
PLEKHG4B CAMK1D SREK1IP1 BLTP1 AMPD2 ZC3H11D METRNL ZPR1 DHX36 ARHGAP44 ERAP2 UBE2M FKBP3 S100A16 FOXN3 ARMCX2 EXOC3L2 BBS5 SSX2IP CIMAP1D FASLG LOC102724705 GLT8D2 CCDC68 ZXDB
ZXDA TSNAX GPR50 SLC39A8 AGK ZSCAN22 CDK16 PTGR2 UQCC3 POM121L2 NRG2 SON SYAP1 CDH6 SCN2B ZNF333 ENPP3 EXTL2 CGN KCND2 TENM1 TRO EIF2B3 GSC2 GLRX2
RPS15 ZNF662 IFNAR1 WHAMM CDH23 QSOX2 ZNF878 SPATS2L RELA TFRC AASDH RSF1 CECR2 AGPS TSPYL5 SLFN5 TSR2 PRKCD SERPINB6 DRAM2 TMEM74 SLFN11 FJX1 SSR3 SPATA17
PAOX CLIP3 SLC9A9 TSEN54 ZNF860 EVX2 HDHD5 PRKAB2 PROSER2 MCHR1 QRSL1 STK11IP DIRAS1 GK GK2 CEP131 DRC11 SPAG9 SLC35D3 TMEM41B SLC35H1 SLC35B2 CD2AP PDIA3 CHMP7
ZNF688 FAM193A SOX9 DCHS2 OSTN TXLNA SERINC5 GMPR NXF5 MS4A6A TRIM44 CDK4 ZMPSTE24 VPS13C SPIDR ADAT1 CCDC87 MIPEP CREBBP DCANP1 TNFAIP3 GPR173 THRSP MRPL20 SLC66A1LP
DNM2 CABP1 CLPSL2 DHDDS RAB3GAP1 PCNX2 KIAA0753 ZNF513 POC1B TRIP12 LAMTOR2 ZIK1 SLC6A6 KCNH6 WDR90 DNM1 MGAT5B THAP12 UNC13C OR11H2 OR11H1 DDOST MAOB SULT1C2 TSKU
MEST POLR1D GRB7 THBS1 RAB12 PARD3 PKP4 TTC32 CT83 WEE1 KRT8 NUDT19 ADAMTSL5 LOC100507670 MAB21L3 WDR64 PPP1R9A ANKS6 CARD14 BTNL2 CFAP36 ANKRD30B PIERCE1 ENO4 SMPD2
TERB1 HDAC6 TMEM131L NPHP4 SP9 PCDHB7 PINLYP BBS9 HSPA8 UBA3 MAN2C1 RBM3 SEC31B PCGF1 SENP2 EIF3C REXO4 GASK1A TST NLRP13 TIGD3 RAB11FIP3 PLP1 TREM1 FAM9B
MRPS28 ZC3H14 UGGT2 H1-7 CNNM3 ZBTB48 PIH1D1 LPCAT4 YAE1 NLN CTTNBP2NL NSUN6 SZRD1 IFITM5 LINC01565 EFNB1 SH2D5 ZNF296 CHRNB1 GLS2 UVRAG EIF3K NUP43 PCNT ARFGEF1
RHOBTB3 ELSPBP1 BBOF1 AR LONP1 FAM89B LACTB2 ANXA5 DNA2 EFL1 BCHE SLC25A21 AKNAD1 KATNB1 CEP15 LHX6 DCLK3 RNF175 RADX DCAF4L2 LARP4B NCKAP5L PLOD2 GPAT3 LIG3
DYNC2H1 L3MBTL3 BICD1 TEX55 ITGB6 SUMO3 COPA RPL13 REPIN1 RGS17 ICMT WSCD1 UPF3B CHCHD2 CREB3L2 GRWD1 SPDYC KIF2C MEGF10 PTGER3 C4orf36 SLN MAPK1 C18orf32 SLC5A9
U2AF2 CFAP90 VMO1 SERPINF2 GPALPP1 MOSPD2 CCDC158 NARS2 UQCC4 HSD17B8 CRELD2 TUBB SAMHD1 ACTMAP ERG28 EMSY OXER1 TPPP RPRML LYSMD4 TGFBR1 DUSP12 COPB2 AFF3 TSC22D2
SYPL1 KEL PACS1 RTP2 KDM4E L3HYPDH HEATR6 HEG1 CD101 PPP1R11 DEPDC4 PLAC8 ATRX POU6F1 RALY ATXN2L TBC1D12 USP9X PRKAA2 FDPS KICS2 RSPH14 CST7 RRM2B SH3BP2
HMCES CLIP1 TRADD BRWD3 APPL1 MIR224 CRIP1 RPH3AL CALCOCO2 RNF222 DCUN1D3 NYAP2 NDUFS4 FLVCR2 RPL26 COA5 KCNA6 SEZ6L2 VAPA GCNT2 KIF1C PHF3 TRIM67 MYG1 PPP1R16A
KIF14 ZNF143 LRRC39 ZNF37A FXYD5 MDM4 ZBTB3 ZSCAN12 ALDH6A1 SMARCD3 CERS4 AKAP8L LARP4 DMTF1 VAPB CCDC140 SNHG28 PRR7 IL18 ADD2 SERINC4 TTLL12 AURKC LRP5 OAZ2
TMX2 TASP1 STKLD1 RTRAF CFAP126 RWDD2A PSPN TMEM165 UTP18 TAF1D FIGN DCSTAMP DCAF11 EIF3CL DDIAS PARP8 RAB30 TP73 CUL7 ZNF615 ZNF570 RBMS2 AP1S1 NELFA CILK1
CD59 NUDT10 NUDT11 NUDT3 ALKBH1 KANSL2 TCF25 ELF3 ANKRD34C POLR2A SIPA1L3 TPP1 ATXN7L1 C1orf185 GPR3 MAP3K13 ABCG4 SLC6A8 ACAT1 ANLN POLD1 TRIM68 PATL1 TMPRSS3 HDDC3
MAP3K15 ANKRD39 SYT8 NLRP4 ADGRF4 CHPT1 EIF2S2 TRIP4 HSPB1 AKR1C3 TPD52L1 RHOH RETNLB SSC5D RNASE11 RNASE12 FZR1 S100A1 GRIK2 DEDD2 DHX38 TBC1D19 SAMD4A RAPGEF5 FIS1
TSEN15 GALNT7 GABBR1 CLU ENO1 LIPT2 WDR72 DDO MTCH2 DOCK11 HIF3A GARIN5A SCAMP4 FYB2 RPL38 S100Z DRC12 CFAP119 MAGI1 UNC93A CCDC134 ASXL3 ZNF148 FSTL5 CEP19
THEM6 TSPAN33 TTLL3 PLEKHH3 PEX14 SLC26A6 FLII ZNF135 AK8 AFG2B SPRYD7 OR2D3 ACOT6 ZNF837 PRIMA1 RTN4RL1 MGC34800 MAGOHB REL FCHSD2 CNOT9 ITGA3 LSM6 B3GALT5 HBS1L
RPL26L1 PA2G4 ABCD3 FAM9C GTF2H3 MAGOH KATNIP CEP68 PEX2 CDC20 HSPA1L CAPNS1 CYSLTR2 DLX6 PNRC1 NFYA YAP1 PIK3IP1 HELLS IGSF1 CDC20B C2CD3 TTF1 ASCL3 RASGRF1
CIBAR1 CABP7 SNORD21 PROM1 TRIM38 ABCG1 MOCS3 ARL4D RPL15 ATP6AP1 DNAAF1 CDAN1 MAP7D3 LOH12CR2 TBC1D4 IRX6 ST7 NELL2 SLC6A13 PPM1K DGCR8 HDLBP UROD PTPA ANKUB1
PDIA4 GSDMD LLGL2 CLUH CTSF CEP89 ASTL C17orf75 CCDC17 PRRC1 HNRNPLL SLC10A4 GM2A ZBED4 KCNH5 TNFRSF11A TSTD1 SLC26A1 POMGNT1 CENPB ANKRD18A CHRNB3 PPIL4 SNRPD3 MAST2
KCNRG NFE2L2 ZRANB3 KCNMA1 EEF1AKMT1 CCT5 HIBADH BRIX1 ETV3 TRPM7 MCU ANKRD18B PTGS2 RPF2 PPID ERI3 AOC1 MTMR10 PFN2 ENKD1 LINC00254 LIMA1 TRAPPC3 FIG4 OCLN
ITGB1 FGFR1OP2 GGH HSF1 CDC42BPG NKAIN1 USP25 CST9 POLR2H ZNF830 UTS2B IRX2 GDPD2 P2RX2 PLA2G5 STARD10 CLDN7 CHEK2 UFM1 ZNF449 DYM COL18A1 ARL6IP4 TMEM229B TAFA3
SIRT3 ADGRF1 STRADA CALM2 NIPSNAP3B OTOL1 SYT9 SPON2 GLIS1 ACOT11 POP5 ZC3H7A ISL1 CHML ADARB2 DGKZ

Low expression (549):
RPTOR, MBD1, TAB1, SCUBE2, PTGES2, RNF24, SLC4A11, GRM4, EGR1, RBM48, TNRC6A, RPP25, N4BP2, HADHB, TSPAN9, SLC43A1, CALY, CRABP1, CSTF1, DRICH1, SYDE1, DDX47, CAMKK2, IGSF22, DOCK3,
WDR45, MAS1, ERRFI1, GPRC5A, FOXJ2, RRAGC, TAGAP, NUP107, RAPH1, POU6F2, SPIN1, SPIN2A, GPR4, PTGR3, FAM53A, P2RY1, FOS, FOXD3, ALPK1, NXPE2, EIF2AK3, NPDC1, LRRC55, TRAM1, PSKH2,
TMEM247, TOB1, CD53, EOGT, TXNDC17, RNF135, ATAD1, NT5E, CHMP4C, KLHL7, NSG1, KIN, RPS6KA3, TMEM176A, DOP1A, PSMD14, MAF, HECW2, GLRX, COL12A1, FGFR2, BTBD8, SPRY3, RNF113B, NUAK1,
CCDC61, NOL8, BTN2A1, PRDM14, USP37, OR10S1, PLCD3, SPCS1, QPCT, CCR10, XPO5, UBR4, MUTYH, OR6P1, GTF2F1, HIF1A, FOXA3, HMGA1, SERINC1, SLC25A33, PIGA, C2orf66, NR5A2, PTMS, RAB28,
PIP4K2C, SLC12A2, FBP2, LIME1, OR51G1, AGO2, PAFAH2, APBB1, PLPPR5, ZBTB11, BMPR1A, RHEB, CHST8, DOLPP1, NACC1, SS18L1, TECPR2, MINPP1, SLC41A2, TESPA1, TTLL4, KLF6, DMXL1, LMO2, THOC1,
DEFB131A, DBI, UGT1A6, LRRN3, CCDC184, SCNN1B, CEP78, DNASE1L3, NAA35, CYP24A1, HEBP1, MTARC2, RGP1, OLIG3, KRR1, CCDC166, FRRS1, FNDC1, HTR3B, DCBLD2, CARD11, LINC02897, ACADL, RNF44, CRYM,
LINC03042, FTL, ZNF831, C5orf47, SEL1L3, PTF1A, TERB2, NTMT1, GAPT, CTDSPL2, NADK, SLK, NAT1, ZNF133, HPF1, TMEM222, GRHPR, NTRK3, SLFN14, LIPI, CD300A, FZD10, SPNS1, BLNK, CHST2,
CCNE2, TPMT, APOE, UBE3A, CNTFR, PNPLA5, HAPLN3, OCSTAMP, CDK14, SLC17A3, CALN1, PTPRJ, TPCN1, C6orf89, TRPV4, ARL6IP1, ULK4, PIP5K1A, LAMB3, ZNF366, CLEC4D, HOXC10, TRAF3IP3, FER, ZNF791,
PP12613, CYB5R5, GJB6, ZNF778, EI24, UGCG, SIAH1, ZBTB26, MC4R, MEF2A, UBR2, ZNF678, REEP6, GAN, GPX3, LPCAT1, B3GNT5, PRPF3, ANKRD40, M6PR, MXD1, CHIC2, CHIC1, SNIP1, FNDC3A,
SOST, FCRLB, SLIT2, RGPD1, PHLDA2, PARL, ICA1, MYRF, DLX5, MYOM3, DGKA, ASPA, TOX, CLRN2, IFT88, HUNK, FAR1, NUP93, MPEG1, BSX, ZNF233, BCL7B, LPIN1, PKP1, ZNF667,
ST6GALNAC6, GLRB, CYREN, PDZD8, OTUD3, MZF1, ZNF546, IBA57-DT, DUSP16, PTHLH, TMEM38B, NFKBIL1, CLIP2, GTF2A1, NOMO1, SHOC2, GTSF1, GFM1, ITPRIPL1, THADA, ARHGAP33, TREM2, ADAM17, TPST2, SPMIP7,
NOTUM, LARP1, TYW3, PCYOX1, CDKL3, CXCL12, GRM1, EIF4EBP1, TMEM125, EREG, AADAT, TM2D2, MRPL37, GPRASP2, GCK, RGPD4, RGPD3, RGPD5, APOOL, SKA2, ADAM23, ZNF324B, FTMT, FTH1, MGAT1,
NADSYN1, APOBEC3C, GMNC, LOC102724825, ADO, SLC10A7, BAG2, CCDC171, RNF220, MAFF, MX2, PRRX2, PAPOLG, NAV1, CSRP2, CSRP1, TRAF6, MAN2B1, SH3BP4, DCUN1D2, ASB15, EIF5A, AVEN, SOCS4, SUSD3,
IPMK, SPINK6, ECE2, ENTHD1, PDE1C, SETDB1, KYNU, MTG2, AGGF1, BAK1, KLHDC10, CAMK4, ABL2, TECR, ZNF774, CD244, F5, MAZ, STRIP2, CTXN2, SETD7, RECQL4, ABCG5, UAP1, PRODH,
ENDOG, GPAM, ALB, MIEF2, PHLDA1, EMILIN2, CYP26B1, PTPN4, ADGRG5, LCOR, CLCA4, ZNF554, STAT2, ADA2, PLA2G2A, ENPEP, LILRB5, PCDH12, TLE1, KCTD17, SASS6, TMEM51-AS2, MRC2, IL18RAP, CCNJL,
VRK1, TAF4B, MSL3, C1orf216, PHF19, THEM4, SLC2A10, BTBD7, ELMO2, CNTN6, RARS1, ACOT2, ACOT1, RAB3D, SIT1, GEMIN2, TMEM94, TRMT13, SORCS3, CENPH, ACSF2, GFRA2, LOXHD1, MYC, UFL1,
ABHD13, OR5T1, ATP6V0D1, KANK2, DSN1, TBC1D21, IFNG, LMBRD1, PRRG2, ZNF783, PCOLCE, CA14, MRAP2, SLC71A2, G6PC1, PGM1, HSFX2, RPP30, RAB11A, HIVEP1, ABITRAM, CXCR1, SPDYE4, NECAP2, TXNDC12,
AHRR, SIGLEC7, DPH2, LYG2, TGS1, SVOP, DNAJC19, BNIP5, SEMA4G, TMEM168, FBXL13, CTBP1, ADGRA3, HCAR3, HCAR2, ITGA6, NEDD9, LOC729173, ZNF75A, GRHL2, EDARADD, NSUN3, PRSS27, GRM5, AOC2,
VRK3, ADGRE3, PLCE1, NAB2, LMTK1, NKAIN4, NDEL1, LSM14B, GABARAPL1, ESPNL, PRR11, FAM185A, CAB39L, GJB5, ADPRM, PTER, ZNF674, SMPD4, CILP2, HADHA, CDS2, SEMA3F, WDR46, GIMAP2, NAGK,
DAP, CD163L1, IRAK2, C14orf119, ABCF2, REX1BD, MED1, HOXA10, C21orf58, GALT, CCDC144A, HSD17B14, ZNF574, CCDC106, MYO1B, PAG1, EVA1B, SLAMF9, KLF15, TSPAN14, NDUFV1, SLC75A1, ETAA1, DIAPH3, NEUROG2,
MAPT, AMD1, BNIP2, NDRG2, AURKB, NBEAL2, GPER1, TEX2, CACNB1, DUSP28, PHYKPL, CD300E, SYT15, FRMD3, ILDR1, SVIL, TREX2, SIGLEC14, MAP3K20, TASOR, GALC, PPP3CA, PEAR1, FAM114A2, ACAP3,
SLC25A17, EPHA6, MEN1, PTS, ERCC6L2, CDC6, CLEC2D, KPNA5, HAX1, SLITRK2, ZNF682, UBAC2, IFI44, OR51E1, KCNJ8, KIAA0513, BHLHE40, XKR9, GJB2, VPREB3, IL4R, ZDHHC23, OAT, FLACC1

Gene set: fallopian tube
Either of a pair of slender ducts through which ova pass from the ovaries to the uterus in the female reproductive system of humans and higher mammals. (BRENDA Tissue and Enzyme Source Ontology, BTO_0000980)
